Organism: Arabidopsis thaliana
Source: Gene Ontology annotations
Aspect: biological process
Evidence codes: IMP mutant phenotype

Genes annotated directly (1):
- MYB4 (myb domain protein 4): acts upstream of or within, IMP PMID:11080161

GO term: negative regulation of sinapate ester biosynthetic process
Any process that stops, prevents or reduces the frequency, rate or extent of sinapate ester biosynthesis.
Identifier: GO:1903086
Synonyms: down regulation of sinapate ester anabolism; down regulation of sinapate ester biosynthesis; down regulation of sinapate ester biosynthetic process; down regulation of sinapate ester formation; down regulation of sinapate ester synthesis; down-regulation of sinapate ester anabolism
Parent terms: is a negative regulation of secondary metabolite biosynthetic process; is a regulation of sinapate ester biosynthetic process
Regulates: negatively regulates sinapate ester biosynthetic process
